# CD3 deficiency

Organism: Homo sapiens
Source: Enrichr library Rare Diseases GeneRIF Gene Lists
Set type: genes associated with a disease
Resource: https://www.ncbi.nlm.nih.gov/gene/about-generif

Genes (123):
- AICDA (activation induced cytidine deaminase)
- AKT1 (AKT serine/threonine kinase 1)
- B3GAT1 (beta-1,3-glucuronyltransferase 1)
- BCL2 (BCL2 apoptosis regulator)
- BCL2L11 (BCL2 like 11)
- BCL6 (BCL6 transcription repressor)
- BTLA (B and T lymphocyte associated)
- C3 (complement C3)
- CAMP (cathelicidin antimicrobial peptide)
- CASP3 (caspase 3)
- CASP8 (caspase 8)
- CBL (Cbl proto-oncogene)
- CBLB (Cbl proto-oncogene B)
- CBS (cystathionine beta-synthase)
- CCR8 (C-C motif chemokine receptor 8)
- CD1D (CD1d molecule)
- CD200 (CD200 molecule)
- CD247 (CD247 molecule)
- CD27 (CD27 molecule)
- CD274 (CD274 molecule)
- CD276 (CD276 molecule)
- CD28 (CD28 molecule)
- CD37 (CD37 molecule)
- CD38 (CD38 molecule)
- CD3D (CD3 delta subunit of T-cell receptor complex)
- CD3E (CD3 epsilon subunit of T-cell receptor complex)
- CD3G (CD3 gamma subunit of T-cell receptor complex)
- CD4 (CD4 molecule)
- CD40 (CD40 molecule)
- CD70 (CD70 molecule)
- CD81 (CD81 molecule)
- CD8A (CD8 subunit alpha)
- CDKN2A (cyclin dependent kinase inhibitor 2A)
- CFL1 (cofilin 1)
- CFTR (CF transmembrane conductance regulator)
- CHI3L1 (chitinase 3 like 1)
- CTPS1 (CTP synthase 1)
- CTSC (cathepsin C)
- DNAJA3 (DnaJ heat shock protein family (Hsp40) member A3)
- EGFR (epidermal growth factor receptor)
- FAS (Fas cell surface death receptor)
- FCER1G (Fc epsilon receptor Ig)
- FOXP3 (forkhead box P3)
- GATA3 (GATA binding protein 3)
- GRB2 (growth factor receptor bound protein 2)
- HLA-A (major histocompatibility complex, class I, A)
- HLA-B (major histocompatibility complex, class I, B)
- ICOS (inducible T cell costimulator)
- IFNG (interferon gamma)
- IFNGR1 (interferon gamma receptor 1)
- IKBKB (inhibitor of nuclear factor kappa B kinase subunit beta)
- IKBKG (inhibitor of nuclear factor kappa B kinase regulatory subunit gamma)
- IL10 (interleukin 10)
- IL12RB1 (interleukin 12 receptor subunit beta 1)
- IL15 (interleukin 15)
- IL17A (interleukin 17A)
- IL18 (interleukin 18)
- IL1B (interleukin 1 beta)
- IL2 (interleukin 2)
- IL22 (interleukin 22)
- IL2RG (interleukin 2 receptor subunit gamma)
- IL33 (interleukin 33)
- IL33R (interleukin 33 receptor)
- IL4 (interleukin 4)
- IL5 (interleukin 5)
- IL6 (interleukin 6)
- IL6R (interleukin 6 receptor)
- IL7 (interleukin 7)
- IRAK4 (interleukin 1 receptor associated kinase 4)
- ITCH (itchy E3 ubiquitin protein ligase)
- KLRC1 (killer cell lectin like receptor C1)
- KLRD1 (killer cell lectin like receptor D1)
- LAMP2 (lysosome associated membrane protein 2)
- LAT (linker for activation of T cells)
- LCK (LCK proto-oncogene, Src family tyrosine kinase)
- LCP2 (lymphocyte cytosolic protein 2)
- LGALS1 (galectin 1)
- LOC647275
- LTBR (lymphotoxin beta receptor)
- LY9 (lymphocyte antigen 9)
- MGAT5 (alpha-1,6-mannosylglycoprotein 6-beta-N-acetylglucosaminyltransferase)
- MTOR (mechanistic target of rapamycin kinase)
- MYC (MYC proto-oncogene, bHLH transcription factor)
- NCK1 (NCK adaptor protein 1)
- OAS2 (2'-5'-oligoadenylate synthetase 2)
- PARP1 (poly(ADP-ribose) polymerase 1)
- PDCD1 (programmed cell death 1)
- PLCG1 (phospholipase C gamma 1)
- PRKAR1A (protein kinase cAMP-dependent type I regulatory subunit alpha)
- PRKCH (protein kinase C eta)
- PTPN2 (protein tyrosine phosphatase non-receptor type 2)
- RAB4A (RAB4A, member RAS oncogene family)
- RAG1 (recombination activating 1)
- RASGRF2 (Ras protein specific guanine nucleotide releasing factor 2)
- RELA (RELA proto-oncogene, NF-kB subunit)
- RELB (RELB proto-oncogene, NF-kB subunit)
- RPS6 (ribosomal protein S6)
- RYR3 (ryanodine receptor 3)
- SERPINB13 (serpin family B member 13)
- SFTPD (surfactant protein D)
- SH2D1A (SH2 domain containing 1A)
- SIT1 (signaling threshold regulating transmembrane adaptor 1)
- SMAD3 (SMAD family member 3)
- SMAD7 (SMAD family member 7)
- STAT1 (signal transducer and activator of transcription 1)
- STAT3 (signal transducer and activator of transcription 3)
- TAL1 (TAL bHLH transcription factor 1, erythroid differentiation factor)
- TBX21 (T-box transcription factor 21)
- TGFB1 (transforming growth factor beta 1)
- THNSL2 (threonine synthase like 2)
- TMC8 (transmembrane channel like 8)
- TNC (tenascin C)
- TNF (tumor necrosis factor)
- TNFRSF4 (TNF receptor superfamily member 4)
- TNFSF11 (TNF superfamily member 11)
- TP53 (tumor protein p53)
- TRAF3 (TNF receptor associated factor 3)
- TRB (T cell receptor beta locus)
- USP12 (ubiquitin specific peptidase 12)
- VAV1 (vav guanine nucleotide exchange factor 1)
- WAS (WASP actin nucleation promoting factor)
- XIAP (X-linked inhibitor of apoptosis)
- ZAP70 (zeta chain of T cell receptor associated protein kinase 70)
